Organism: Candida albicans SC5314
Source: Gene Ontology annotations
Aspect: molecular function
Evidence codes: IEA electronic annotation

Genes annotated directly (1):
- BNI1 (formin): enables, IEA

GO term: F-bar domain binding
Binding to an F-BAR domain of a protein, a domain of about 60 residues that occurs in a wide range of cytoskeletal proteins.
Identifier: GO:1990808
Parent terms: is a protein domain specific binding
